Disease: thrombophilia due to thrombomodulin defect
Species: Homo sapiens
Database: Rat Genome Database disease ontology annotations
Description: A thrombophilia characterized by increased risk of developing arterial but not venous thrombosis that has material basis in mutation in the THBD gene on chromosome 20p11.21.
Identifier: DOID:0111908
Synonyms: THBD-related bleeding disorder; THBD-related coagulopathy; THPH12; thrombomodulin-related bleeding disorder; thrombomodulin-related coagulopathy
Parent terms: is a autosomal genetic disease; is a thrombophilia
Evidence codes: EXP inferred from experiment; IAGP association of genotype and phenotype

Genes annotated directly (1):
- THBD (thrombomodulin): EXP from CTD; IAGP from ClinVar; IAGP from ClinVar PMID:10102456; 36 more | susceptibility, IAGP from OMIM
